Organism: Homo sapiens
Source: Harmonizome dataset Rummagene Transcription Factor Associations 2026
Set type: transcription factor
Association: gene-transcription factor associations from automated text-mining of biomedical literature
Measurement: association by text-mining

Genes (1786):
A2ML1, ABCA1, ABCA10, ABCA12, ABCA2, ABCA3, ABCA5, ABCB6, ABCC2, ABCC5, ABCG1, ABHD6, ABTB2, ACD, ACER2, ACKR3, ACOX1, ACSL1, ACSS1, ACTA2, ACTL10, ACTR3C, ACVR1B, ACVR2B, ACYP1,
ADAM19, ADAMTS13, ADAMTS15, ADAMTS6, ADAMTS7, ADCY1, ADCY9, ADGRE2, ADGRF4, ADGRG1, ADGRL2, ADGRL3, ADHFE1, ADIRF, ADISSP, ADM2, ADM5, ADORA2B, AFF1, AGMAT, AHNAK2, AHR, AHRR, AIFM3, AKAP13,
AKAP19, ALDH18A1, ALDH3B2, ALDH5A1, ALKBH3, AMDHD2, AMT, ANK3, ANKHD1-EIF4EBP3, ANKK1, ANKRD17, ANKRD22, ANKRD34A, ANKRD46, ANKRD50, ANKRD52, ANKUB1, ANO8, ANOS1, AP1M1, AP3S2, APBA1, APBB1, APCDD1, APLN,
APOBEC3B, AQP11, ARAP2, AREG, ARFGEF1, ARHGAP11A, ARHGAP27, ARHGAP28, ARHGAP32, ARHGEF25, ARHGEF37, ARHGEF40, ARID4A, ARL10, ARL15, ARL2, ARL5B, ARL9, ARMCX2, ARMCX4, ARMH4, ARPC4-TTLL3, ARRDC3, ARRDC4, ARSD,
ARTN, ASCL2, ASF1B, ASH1L, ATAD2, ATAD3A, ATAD3B, ATAD5, ATF7IP, ATP12A, ATP2B1, ATP5MC1, ATP6V0E2, ATP7A, ATXN1, ATXN7L3B, AUNIP, AURKA, AURKB, AVIL, AVL9, B4GALNT3, B9D1, BACH2, BAD,
BAG2, BAMBI, BANF1, BARX2, BAZ2B, BBC3, BCCIP, BCL2L11, BCL2L12, BCL6, BDKRB2, BEND6, BFSP1, BHLHE41, BICC1, BIRC5, BIRC6, BLM, BLNK, BLOC1S1, BLTP1, BLTP3A, BMERB1, BMF, BMP2K,
BMP6, BMP7, BOLA1, BOP1, BORA, BRCA1, BRINP1, BRIP1, BRWD1, BRWD3, BST2, BTBD3, BTG2, C12orf76, C16orf86, C18orf54, C1orf115, C1QTNF1, C21orf58, C3, C3orf18, C3orf52, C5orf34, C6orf120, C6orf15,
C8orf48, C8orf88, CA11, CA2, CACFD1, CADM1, CADPS2, CALCOCO1, CALHM2, CALHM5, CALML3, CALML5, CAMK1, CAMK1D, CAMK2D, CAPS, CASTOR1, CASZ1, CBLB, CBX7, CC2D1B, CC2D2A, CCDC138, CCDC146, CCDC149,
CCDC150, CCDC152, CCDC18, CCDC186, CCDC3, CCDC34, CCDC80, CCDC88C, CCDC92, CCHCR1, CCNA2, CCNB1, CCNB2, CCNB3, CCPG1, CD109, CD177, CD320, CDC20, CDC25A, CDC25C, CDC26, CDC42BPB, CDC42BPG, CDC45,
CDC6, CDCA3, CDCA5, CDCA7, CDCA7L, CDK1, CDK14, CDK2, CDKL2, CDKL5, CDKN1B, CDKN1C, CDKN2A, CDKN2B, CDKN3, CDT1, CDYL2, CEACAM1, CELSR1, CELSR2, CEMIP2, CENPA, CENPE, CENPH, CENPI,
CENPK, CENPL, CENPM, CENPN, CENPQ, CENPU, CENPV, CENPW, CEP126, CEP128, CEP15, CEP152, CEP250, CEP41, CEP55, CEP72, CEP85L, CES1, CETN3, CFAP119, CFAP44, CGAS, CHAF1A, CHAF1B, CHCHD4,
CHCHD5, CHCHD6, CHD2, CHD7, CHEK1, CHODL, CHRNA5, CHTF18, CIBAR1, CIP2A, CKAP2L, CKB, CKLF, CKS1B, CLCA2, CLCN3, CLCN5, CLCN7, CLDN1, CLDN11, CLEC2B, CLIP1, CLIP2, CLIP3, CLSPN,
CLSTN2, CLTCL1, CLTRN, CMKLR2, CMPK2, CMSS1, CMYA5, CNOT12, CNOT6, CNTN3, COBL, COL1A1, COL1A2, COL22A1, COL4A1, COL4A5, COL4A6, COL5A1, COPS6, COQ10A, CORO1A, COTL1, CPAP, CPE, CPEB3,
CPEB4, CRABP2, CREB3L4, CREBRF, CROT, CRY2, CRYAB, CSAD, CSF2RA, CSGALNACT1, CSMD2, CSMD3, CSNK1G1, CST6, CSTPP1, CTNNAL1, CTSA, CTSD, CTSO, CTSV, CTU1, CTU2, CUBN, CUEDC2, CUL7,
CWF19L1, CWH43, CX3CL1, CXADR, CXCL11, CXCL14, CXCL3, CYB561A3, CYB5D2, CYCS, CYP1A1, CYP1B1, CYP27B1, CYP3A5, CYRIA, CYTH1, DAPK1, DBF4B, DBP, DCBLD1, DCLRE1B, DCP2, DCTPP1, DDI2, DDIAS,
DDX11, DDX39A, DDX43, DDX60, DDX60L, DEK, DEMA1, DENND11, DENND1B, DENND2C, DENND4C, DENND5B, DENND6B, DEPDC1, DEPDC1B, DEPP1, DET1, DGKH, DHFR, DHODH, DHRS3, DHRS4L2, DHX37, DHX58, DIAPH3,
DKK1, DLGAP5, DLL3, DLX2, DMC1, DMD, DMXL1, DNA2, DNAAF3, DNAAF9, DNAH1, DNAI3, DNAI4, DNAJC13, DNAJC17, DNAJC18, DNAL1, DNASE1, DNER, DNM3, DOCK3, DOCK8, DOK7, DOP1B, DPCD,
DPF1, DPH2, DPP4, DPYSL3, DRC11, DSC1, DSC2, DSCC1, DSG1, DSG3, DSN1, DSP, DST, DTL, DTX3, DTX4, DTYMK, DUOX2, DUOXA1, DUSP16, DUSP8, DUSP9, DUT, DYNC2I2, DYRK1B,
DZIP1, DZIP1L, E2F1, E2F8, EBPL, ECM2, ECSIT, EDA2R, EDIL3, EEF1E1, EEIG1, EFCAB11, EGF, EGR1, EGR3, EHD3, EIF3C, ELMO1, EME1, EME2, EML6, ENC1, ENKD1, ENTPD5, ENTPD7,
EP300, EPB41, EPB41L4A, EPB41L4B, EPCAM, EPG5, EPHB3, EPHX3, EPS8, ERBB3, ERCC3, ERCC6, ERCC6L, ERI1, ERLIN2, ERV3-1, ESCO2, ESPL1, ESPNL, ESR1, ETFBKMT, ETV4, EVA1C, EXO1, EXOC6,
EXOC6B, EXOSC2, EXOSC5, EXOSC8, EXOSC9, EZH1, F12, F2R, F3, F8, FAAP24, FABP3, FAIM, FAM111B, FAM135A, FAM216A, FAM222B, FAM227A, FAM234B, FAM43A, FAM78A, FANCA, FANCD2, FANCG, FANCI,
FANCL, FAP, FAR2, FAS, FAT1, FAT2, FAT4, FAXC, FBL, FBLN2, FBXO10, FBXO17, FBXO27, FBXO32, FBXO5, FBXW7, FCGBP, FCHO1, FCHSD2, FEN1, FES, FGD3, FGFBP1, FHDC1, FHIP1A,
FHOD3, FIBCD1, FILIP1L, FIRRM, FKBP11, FLCN, FLRT2, FLVCR2, FMN1, FNDC3B, FNIP1, FNIP2, FOSL2, FOXM1, FOXN3, FOXO1, FOXO4, FREM2, FRMPD4, FRRS1, FSD1, FST, FUCA2, FUZ, FZD4,
FZD5, FZD7, GAA, GAB1, GAB2, GABARAPL1, GALM, GALNT5, GALNT7, GAREM1, GASK1B, GATM, GBP2, GCC2, GCNT2, GCNT4, GDAP1, GDF15, GDF5, GDPD1, GEMIN6, GFER, GGT1, GHDC, GINS1,
GINS2, GINS3, GINS4, GJB2, GJB6, GLB1L3, GLI3, GLMP, GMNN, GNG11, GNPNAT1, GNS, GOLGA6L10, GOLGB1, GPALPP1, GPAT2, GPC6, GPCPD1, GPER1, GPNMB, GPR143, GPR155, GPR3, GPR37, GPRC5B,
GPRIN2, GPSM3, GRAMD1C, GRAMD2A, GRHL1, GRHL3, GRIK2, GRIN1, GRIP1, GSE1, GSN, GSTM2, GSTO2, GSTT2B, GTSE1, GUCY1A1, GXYLT1, GXYLT2, H2AC20, H2AC6, H2AX, H2AZ1, H2BC12, H2BC18, H2BC21,
H2BC5, H2BC9, H4C11, H4C3, H6PD, HABP4, HAS2, HASPIN, HAUS1, HAUS4, HAUS5, HAUS7, HAUS8, HBP1, HCLS1, HECA, HECTD4, HELLS, HELZ2, HERC5, HES7, HEXA, HGH1, HHAT, HIC1,
HIKESHI, HIPK3, HIVEP1, HJURP, HKDC1, HLA-A, HLA-B, HLA-F, HMBOX1, HMBS, HMGA1, HMGA2, HMGB2, HMMR, HMSD, HNMT, HOXB2, HOXC13, HOXC5, HOXC8, HPDL, HPGD, HPRT1, HROB, HS3ST3B1,
HSD17B3, HSD17B7, HSD17B8, HSPA12A, HSPA4L, HSPB8, HSPE1, HSPE1-MOB4, HSPG2, HTT, HUWE1, HVCN1, HYCC2, HYI, ICAM1, ID4, IDNK, IDUA, IFI30, IFI44, IFI44L, IFIH1, IFIT1, IFIT2, IFIT3,
IFITM10, IFITM2, IFRD2, IFT25, IGF1R, IGF2R, IGFBP5, IGFL3, IGSF3, IKZF2, IL12RB2, IL17RE, IL1A, IL1B, IL1R2, IL32, IL6R, IMMP1L, IMPA2, INKA2, INO80E, INPP5D, INTS6L, IRAK2, IRF9,
IRGQ, ISY1, ITGA4, ITGA5, ITGAE, ITGAV, ITGB3BP, ITGB8, ITPA, ITPKB, ITPR1, ITSN2, IVD, JARID2, JMJD7-PLA2G4B, KALRN, KANK3, KANK4, KANSL1, KANSL1L, KCNAB2, KCNMB4, KCTD21, KDM3A, KDM4B,
KDM5A, KDM5B, KDM6B, KDM7A, KHDRBS3, KHK, KHNYN, KIAA0232, KIAA0319L, KIAA0513, KIAA1217, KIDINS220, KIF11, KIF14, KIF15, KIF18A, KIF18B, KIF20A, KIF22, KIF23, KIF24, KIF26A, KIF26B, KIF27, KIF2C,
KIF4A, KIF7, KIFC1, KLF3, KLF4, KLF9, KLHDC4, KLHDC8B, KLHL23, KLHL24, KLHL28, KLK11, KLLN, KMO, KMT2C, KNL1, KNSTRN, KRABD1, KRT13, KRT16, KRT18, KRT23, KSR1, L1TD1, L3MBTL4,
LACC1, LAMA1, LAMA5, LAMB2, LAMC1, LAMP3, LATS2, LAYN, LBH, LBHD1, LCK, LCOR, LCORL, LCP1, LDAF1, LDHB, LEF1, LEPR, LEPROT, LHFPL2, LIMCH1, LIMK2, LIPH, LMBR1L, LMF1,
LMX1B, LNPEP, LOX, LOXL1, LOXL3, LRAT, LRATD1, LRIG3, LRP1, LRP4, LRR1, LRRC2, LRRC34, LRRC37A2, LRRC37A3, LRRC45, LRRC46, LRRC49, LRRC56, LRRC61, LRRC8B, LSM3, LSM5, LSM7, LURAP1L,
LXN, LY6D, LY6K, LYAR, LYL1, LYNX1, LYPD1, LYPD3, LYPD6, LYST, M1AP, MACF1, MACROH2A2, MAD2L1, MAF, MAFB, MAGEH1, MAGI1, MAGOHB, MAML3, MAMSTR, MAN1A1, MANBA, MAP1A, MAP2,
MAP3K7CL, MAP7D2, MAPDA, MAPK12, MARVELD2, MATN2, MCC, MCHR1, MCM10, MCM2, MCM3, MCM5, MCM6, MCM7, MCM8, MCOLN1, MCRIP2, MCTP1, MDM2, MED13L, MED30, MEGF6, MELK, METRNL, METTL1,
METTL5, MEX3B, MGAT4A, MGAT4B, MGST2, MIDN, MINDY2, MIS18A, MIS18BP1, MISO1, MLLT11, MMAA, MMP15, MMP19, MMP28, MMP9, MN1, MND1, MNS1, MOSPD2, MPDU1, MPP4, MPZL3, MRAS, MRM1,
MROH1, MRPL1, MRPL11, MRPL23, MRPS18C, MRPS24, MRPS26, MRTO4, MT1X, MTARC1, MTBP, MTERF2, MTFR2, MTHFR, MTHFS, MTMR3, MTSS1, MTX1, MUC19, MUTYH, MX1, MXD1, MXD3, MXRA5, MYBL2,
MYCBP, MYCN, MYG1, MYH14, MYL6B, MYLIP, MYO18A, MYO9A, MYRFL, MZT1, NAALADL1, NAALADL2, NABP2, NACC2, NAGS, NANS, NAPB, NASP, NAT1, NAT14, NATD1, NAV2, NBEAL1, NBEAL2, NBPF10,
NBPF14, NCAPG, NCAPH, NCAPH2, NCCRP1, NCKAP5, NCOA2, NCOA3, NCR3LG1, NDC1, NDC80, NDRG4, NDUFAF2, NDUFC2-KCTD14, NEBL, NECTIN4, NEDD4, NEDD9, NEFL, NEFM, NEIL3, NEK2, NEO1, NEU1, NF1,
NFAT5, NFATC4, NFIL3, NFU1, NHP2, NICN1, NID1, NIF3L1, NIPA1, NIPAL4, NIPSNAP1, NKAPL, NLE1, NLRP1, NLRP10, NMB, NME1, NMU, NOS3, NOTCH2, NOTCH3, NPEPPS, NPHP1, NPIPA5, NPM1,
NPM2, NPM3, NPTXR, NR4A1, NRBP2, NRDE2, NREP, NRGN, NRIP3, NRM, NSD2, NSMCE1, NSUN5, NT5DC2, NTHL1, NTN4, NUAK1, NUDT1, NUF2, NUP107, NUP37, NUP43, NXT1, NYAP1, NYNRIN,
OASL, OBSCN, OCLN, OIP5, OLFM2, OPN3, OPTN, ORC1, ORC6, OSGEP, OSTM1, OVOL1, OXTR, PABIR2, PADI3, PAG1, PAICS, PAM, PAM16, PANX1, PANX2, PAPLN, PAPPA, PAQR6, PARD3B,
PARD6B, PARP14, PARP9, PARPBP, PBK, PBX1, PBXIP1, PCBD1, PCDH7, PCDHAC1, PCDHGA10, PCDHGA7, PCDHGA9, PCDHGB5, PCDHGC5, PCLAF, PCMTD1, PCNA, PCOLCE, PCOLCE2, PCYT1B, PDCD2L, PDCD4, PDE4D, PDLIM2,
PECR, PEDS1-UBE2V1, PEG10, PEG3, PEMT, PGAP1, PGAP4, PGM2L1, PGPEP1, PHEX, PHF19, PHF5A, PHLDA2, PI3, PICK1, PIF1, PIGU, PIH1D1, PIH1D2, PIK3C2B, PIK3IP1, PIK3R1, PIK3R3, PIKFYVE, PIMREG,
PITPNM3, PKMYT1, PKN3, PLA2G4C, PLA2G4F, PLA2G6, PLAC1, PLAT, PLBD1, PLBD2, PLCB2, PLCG2, PLCXD2, PLD1, PLEKHA4, PLEKHA7, PLEKHG1, PLEKHH1, PLEKHM1, PLK1, PLK4, PLPP3, PLPP4, PLXDC2, PLXNA1,
PLXNB1, PLXNB2, PM20D2, PMF1, PNRC1, POC1A, PODNL1, PODXL, PODXL2, POGLUT3, POLA2, POLD1, POLD2, POLE2, POLE3, POLN, POLR2A, POLR3F, POLR3K, POP5, POPDC1, POSTN, POU3F1, PPFIA3, PPFIBP2,
PPIH, PPM1D, PPM1L, PPOX, PPP1R12B, PPP1R15B, PPP1R1C, PPP1R35, PPP1R3B, PPP1R3C, PPP1R3F, PPP2R3B, PRC1, PRDM5, PRICKLE2, PRIM1, PRKCE, PRODH, PROS1, PROX1, PRR11, PRR14L, PRR22, PRSS21, PRSS8,
PRTFDC1, PSAP, PSD3, PSG4, PSIP1, PSMC3IP, PSMG1, PSMG4, PSRC1, PSTPIP1, PTCH1, PTCHD4, PTER, PTGER4, PTMA, PTPN20, PTPN21, PTPRF, PTPRG, PTPRJ, PTPRK, PTPRM, PTPRS, PTRH1, PTX3,
PUS10, PXMP2, PXMP4, QNG1, QTRT1, RAB11FIP4, RAB36, RAB7B, RABEPK, RACGAP1, RAD18, RAD51, RAD51AP1, RAD51D, RAD54B, RAD54L, RAET1G, RAET1L, RALGAPA2, RALGPS1, RANBP1, RANGRF, RAPGEF2, RASEF, RASGEF1B,
RASIP1, RASL11B, RASSF6, RAVER1, RBIS, RBL1, RCBTB2, RCC1, RCCD1, RECQL4, REEP2, REL, RENBP, RET, RETREG1, RETREG3, RFC2, RFC3, RFC4, RFC5, RGL1, RGPD5, RGS2, RHBDF1, RHNO1,
RHOBTB1, RHOV, RIC1, RIC3, RIGI, RIMS2, RINL, RIOK2, RIPPLY3, RMI2, RNASE7, RNASEH2A, RNASEH2B, RNASEH2C, RNASEL, RNF122, RNF128, RNF152, RNF19A, RNF213, RNF217, RNF38, RNLS, RO60, RORA,
RPA3, RPGRIP1L, RPH3AL, RPL22L1, RPL39L, RPP30, RPS6KA2, RPS6KL1, RPTN, RRAD, RRAGB, RRAGD, RREB1, RRM1, RRM2, RRP15, RRS1, RSAD2, RTN4RL1, RUFY3, RUMY2, RUNX2, RUVBL1, RYR1, S100A8,
S100A9, SAAL1, SACK1B, SACK1D, SACK1E, SAMD9, SAMD9L, SASH1, SASS6, SATB1, SATB2, SBSN, SCCPDH, SCD5, SCN1B, SCNN1B, SDC2, SDCBP2, SDHAF1, SDK2, SECISBP2, SECISBP2L, SEL1L3, SELENBP1, SEMA3C,
SEMA4B, SEMA5A, SEMA6A, SERINC3, SERP2, SERPINB13, SERPINB3, SERPINE2, SERPINF1, SERPINI1, SESN1, SESN2, SESN3, SETBP1, SFXN2, SFXN3, SFXN4, SFXN5, SGCE, SGO1, SGO2, SGPL1, SGPP2, SH3PXD2B, SHANK2,
SHC2, SHCBP1, SHISA2, SHMT1, SHROOM2, SHROOM4, SIGIRR, SIK1, SIPA1L2, SIRPA, SIRPB1, SIVA1, SKA1, SKA3, SKIL, SLC12A6, SLC12A8, SLC13A5, SLC16A13, SLC17A5, SLC22A23, SLC25A10, SLC25A14, SLC25A4, SLC27A5,
SLC29A1, SLC29A3, SLC2A12, SLC30A8, SLC35E2B, SLC36A1, SLC36A4, SLC38A7, SLC41A3, SLC43A1, SLC43A2, SLC43A3, SLC44A5, SLC4A8, SLC67A1, SLC68A1, SLC6A20, SLC7A11, SLC7A2, SLC9A5, SLC9A9, SLCO2A1, SLF1, SLFN11, SLFN5,
SLITRK6, SMC2, SMC4, SMCO4, SMIM11, SMIM14, SMIM22, SMPD1, SMPDL3A, SMURF1, SNCG, SNN, SNRNP25, SNRPB, SNRPD1, SNRPF, SORT1, SOX2, SOX4, SOX6, SPA17, SPAG5, SPATA18, SPC25, SPEF2,
SPEN, SPG11, SPMIP4, SPOCK1, SPON2, SPRR4, SRCAP, SRM, SSBP2, SSH2, SSRP1, ST3GAL1, ST6GAL1, ST6GAL2, ST8SIA1, STAC, STAT1, STAT2, STAT4, STEAP1, STEAP1B, STIL, STMN1, STOML2, STON1,
STON2, STOX2, STRADB, STS, STX3, SUCO, SULF1, SULF2, SUOX, SUSD6, SUV39H1, SUV39H2, SV2A, SVIL, SWT1, SYNE1, SYNE2, SYNPO, SYNPO2, SYNRG, SYTL2, TACC2, TACC3, TAF1A, TANC2,
TAP1, TAPBP, TBC1D3C, TBC1D8, TCAF2, TCEAL1, TCEAL7, TCEANC, TCF19, TCF4, TCN1, TCOF1, TCP11L2, TEC, TECPR2, TEDC1, TEDC2, TELO2, TENM3, TENM4, TENT5A, TEP1, TET1, TET2, TET3,
TFAP4, TFPI2, TG, TGFBR3, THAP2, THRB, TIAM1, TICRR, TIMELESS, TIMM10, TIMM9, TIMP2, TINCR, TIPIN, TK1, TLL1, TLL2, TLR5, TLR6, TM4SF19, TM7SF2, TMC6, TMC7, TMED1, TMEM117,
TMEM126A, TMEM131, TMEM132A, TMEM160, TMEM200B, TMEM45B, TMEM86A, TMPRSS11E, TMPRSS13, TMTC1, TMTC2, TMTC3, TNC, TNF, TNFAIP2, TNFRSF10C, TNFRSF18, TNFSF10, TNFSF12, TNFSF15, TNIK, TNKS2, TNNI3, TNRC6B, TNRC6C,
TNS3, TOE1, TOMM40, TOMM40L, TONSL, TOP2A, TP53I13, TP53INP1, TP53INP2, TPP1, TPPP, TPRKB, TPX2, TRABD2B, TRAF1, TRAIP, TRAK2, TRANK1, TRIB2, TRIM2, TRIM22, TRIM46, TRIM59, TRIM6-TRIM34, TRIM61,
TRIM66, TRIP13, TRMT6, TRMT61A, TRO, TROAP, TRPM6, TRPS1, TRPV1, TRPV3, TSC1, TSGA10, TSHZ2, TSPAN12, TTC39B, TTF2, TTK, TTLL1, TTLL7, TUBA1B, TUBA1C, TULP4, TUT7, TXNIP, TYMP,
TYMS, UBE2C, UBE2S, UBE2T, UBN2, UBR4, UCHL1, UCP2, UGT8, UHRF1, ULBP1, ULBP3, ULK1, UNC13D, UNC5B, UNC5CL, UNG, UPK3B, USP13, USP18, USP49, VANGL2, VASN, VAV3, VCPIP1,
VGLL3, VIPR1, VLDLR, VPS13C, VPS13D, VPS26C, VPS9D1, VRK1, VWA2, VWA5A, VWCE, WBP1L, WDR31, WDR37, WDR46, WDR47, WDR62, WDR76, WDR81, WHRN, WRAP53, WWC3, XAF1, XDH, XPR1,
XRCC2, XRCC3, XRCC4, YEATS4, YJU2, YOD1, YPEL2, ZBED6, ZBTB12, ZBTB20, ZBTB34, ZBTB37, ZBTB5, ZC3H12C, ZC3H6, ZCCHC24, ZDHHC11, ZEB1, ZFP42, ZFP69, ZFYVE1, ZFYVE16, ZFYVE26, ZGRF1, ZKSCAN1,
ZMYND15, ZNF114, ZNF117, ZNF121, ZNF134, ZNF154, ZNF160, ZNF214, ZNF235, ZNF251, ZNF257, ZNF267, ZNF28, ZNF280B, ZNF287, ZNF292, ZNF300, ZNF358, ZNF382, ZNF425, ZNF429, ZNF432, ZNF436, ZNF445, ZNF471,
ZNF48, ZNF492, ZNF493, ZNF497, ZNF511, ZNF512, ZNF516, ZNF517, ZNF587, ZNF593, ZNF596, ZNF608, ZNF616, ZNF695, ZNF697, ZNF699, ZNF713, ZNF732, ZNF750, ZNF774, ZNF791, ZNF81, ZNF816, ZNF836, ZNF841,
ZNF85, ZNF883, ZNF91, ZNFX1, ZSCAN12, ZSCAN31, ZSWIM3, ZSWIM4, ZSWIM8, ZWILCH, ZWINT

Gene set: PMC12522211-NIHMS2104691-supplement-MMC1.xlsx-SRCAP_DE_genes-Gene_SRCAP
Study: PMC12522211
